# L-alanine import across plasma membrane

Organism: Gallus gallus
Source: Gene Ontology annotations
Aspect: biological process
Evidence codes: IEA electronic annotation

The directed import of L-alanine from the extracellular region across the plasma membrane and into the cytosol.

Genes annotated directly (2):
- SLC1A4 (solute carrier family 1 member 4): involved in, IEA
- SLC38A4 (solute carrier family 38 member 4): involved in, IEA

Identifier: GO:1904273
Parent terms: is a amino acid import across plasma membrane; is a L-alanine transmembrane transport
